Organism: Xenopus laevis
Source: Gene Ontology annotations
Aspect: molecular function
Evidence codes: IEA electronic annotation; ISS sequence or structural similarity

Genes annotated directly (1):
- tdo2.L: enables, IEA; ISS

GO term: L-tryptophan 2,3-dioxygenase activity
Catalysis of the reaction: L-tryptophan + O2 = N-formyl-L-kynurenine.
Identifier: GO:0004833
Synonyms: indoleamine-pyrrole 2,3-dioxygenase activity; tryptophan 2,3-dioxygenase activity
Parent terms: is a oxidoreductase activity, acting on single donors with incorporation of molecular oxygen, incorporation of two atoms of oxygen
